Organism: Homo sapiens
Source: Gene Ontology annotations
Aspect: biological process
Evidence codes: IBA biological aspect of ancestor; IDA direct assay; IEA electronic annotation; IGI genetic interaction; IMP mutant phenotype; ISS sequence or structural similarity

Genes annotated directly (37):
- MIR101-1 (microRNA 101-1): involved in, IDA (results in movement of endothelial cell of umbilical vein) PMID:24844779
- MIR31 (microRNA 31): involved in, IDA (occurs in adult endothelial progenitor cell) PMID:24558106
- HDAC9 (histone deacetylase 9): involved in, IMP PMID:19351956
- KDR (kinase insert domain receptor): involved in, IMP (occurs in brain microvascular endothelial cell) PMID:18977327; IMP (results in movement of endothelial cell of umbilical vein) PMID:24205206; ISS; IEA
- MIR146A (microRNA 146a): involved in, IMP (part of cellular response to lipopolysaccharide; results in movement of endothelial cell of umbilical vein) PMID:24863965; IDA (results in movement of endothelial cell of umbilical vein) PMID:27121396
- JCAD (junctional cadherin 5 associated): involved in, IMP PMID:28705794
- AKT3 (AKT serine/threonine kinase 3): involved in, IMP (results in movement of adult endothelial progenitor cell) PMID:25323119
- MIR487B (microRNA 487b): involved in, IDA (occurs in endothelial cell of umbilical vein) PMID:25660232
- MIR23A (microRNA 23a): involved in, IGI with RNAcentral:URS0000183BED_9606 (occurs in endothelial cell of umbilical vein; part of cellular response to vascular endothelial growth factor stimulus) PMID:21536891
- FOXC2 (forkhead box C2): involved in, ISS; IEA
- PIK3C2A (phosphatidylinositol-4-phosphate 3-kinase catalytic subunit type 2 alpha): involved in, IMP (occurs in adult endothelial progenitor cell) PMID:26175229
- MIRLET7F1 (microRNA let-7f-1): involved in, IDA (results in movement of endothelial cell of umbilical vein) PMID:28345812
- HMOX1 (heme oxygenase 1): involved in, IGI with RNAcentral:URS00001230A0_9606 (results in movement of endothelial cell of umbilical vein) PMID:24844779
- GREM1 (gremlin 1, DAN family BMP antagonist): involved in, IEA; ISS PMID:9660951
- PTGS2 (prostaglandin-endoperoxide synthase 2): involved in, ISS PMID:9630216
- HDAC7 (histone deacetylase 7): involved in, IMP PMID:19351956
- FGFBP1 (fibroblast growth factor binding protein 1): involved in, IDA (results in movement of endothelial cell of umbilical vein) PMID:27121396
- MIR10A (microRNA 10a): involved in, IGI with RNAcentral:URS000058760A_9606 (occurs in endothelial cell of umbilical vein; happens during cellular response to vascular endothelial growth factor stimulus) PMID:22955733
- ANXA1 (annexin A1): involved in, IDA (occurs in endothelial cell of umbilical vein; part of cellular response to vascular endothelial growth factor stimulus) PMID:22773844
- MIR27B (microRNA 27b): involved in, IGI with RNAcentral:URS00003B95DA_9606 (occurs in endothelial cell of umbilical vein; part of cellular response to vascular endothelial growth factor stimulus) PMID:21536891; IDA (part of cellular response to vascular endothelial growth factor stimulus) PMID:22184411
- CIB1 (calcium and integrin binding 1): involved in, ISS
- GATA2 (GATA binding protein 2): involved in, IMP (occurs in endothelial cell of umbilical vein) PMID:27780851
- MIR126 (microRNA 126): involved in, IDA (occurs in endothelial cell of umbilical vein) PMID:28124060; IDA (results in movement of endothelial cell of umbilical vein) PMID:28065883; ISS; ISS (results in movement of adult endothelial progenitor cell)
- MIR27A (microRNA 27a): involved in, IGI with RNAcentral:URS000059311D_9606 (occurs in endothelial cell of umbilical vein; part of cellular response to vascular endothelial growth factor stimulus) PMID:21536891
- MIR10B (microRNA 10b): involved in, IGI with RNAcentral:URS000016D2D4_9606 (occurs in endothelial cell of umbilical vein; happens during cellular response to vascular endothelial growth factor stimulus) PMID:22955733
- RHOJ (ras homolog family member J): involved in, IMP (results in movement of adult endothelial progenitor cell) PMID:28727754
- NRP1 (neuropilin 1): involved in, IEA
- PLK2 (polo like kinase 2): involved in, IEA
- MIR132 (microRNA 132): involved in, IDA (results in movement of endothelial cell of umbilical vein) PMID:28065883
- MIR296 (microRNA 296): involved in, IMP (occurs in brain microvascular endothelial cell) PMID:18977327
- NUS1 (NUS1 dehydrodolichyl diphosphate synthase subunit): acts upstream of, IMP (occurs in endothelial cell of umbilical vein) PMID:28602162
- TGFBR3 (transforming growth factor beta receptor 3): involved in, IMP (occurs in vein endothelial cell) PMID:30467960
- ABL1 (ABL proto-oncogene 1, non-receptor tyrosine kinase): involved in, IEA
- MIR150 (microRNA 150): involved in, ISS (occurs in adult endothelial progenitor cell)
- VEGFA (vascular endothelial growth factor A): involved in, IDA (occurs in endothelial cell of umbilical vein) PMID:18059339; IDA (occurs in endothelial cell of umbilical vein) PMID:20551324; IMP (results in movement of endothelial cell of umbilical vein) PMID:23083510; IGI with RNAcentral:URS00001230A0_9606 (results in movement of endothelial cell of umbilical vein) PMID:24844779; 1 more
- SRPX2 (sushi repeat containing protein X-linked 2): involved in, ISS; IBA; IEA
- FGF2 (fibroblast growth factor 2): involved in, IDA PMID:28302677

Complexes and other annotated entities (1):
- hsa-miR-23b-3p: involved in, IGI with RNAcentral:URS00005540D2_9606 (occurs in endothelial cell of umbilical vein; part of cellular response to vascular endothelial growth factor stimulus) PMID:21536891

GO term: positive regulation of cell migration involved in sprouting angiogenesis
Any process that increases the frequency, rate or extent of cell migration involved in sprouting angiogenesis. Cell migration involved in sprouting angiogenesis is the orderly movement of endothelial cells into the extracellular matrix in order to form new blood vessels contributing to the process of sprouting angiogenesis.
Identifier: GO:0090050
Parent terms: is a positive regulation of blood vessel endothelial cell migration; is a regulation of cell migration involved in sprouting angiogenesis
Regulates: positively regulates cell migration involved in sprouting angiogenesis
